Gene list: RNA polymerase II repressing transcription factor binding (GO:0001103)
Species: Danio rerio
Database: FishEnrichr library GO Molecular Function 2018
Set type: genes annotated to a Gene Ontology molecular function

Genes (21):
si:ch211-177d9, tcerg1a, tcerg1b, mier1a, yy1b, rbpjb, pparaa, pparg, rbpja, tbx5a, mta1, mta2, mta3, yy1a, ppardb, mier3b, pparda, pparab, mier3a, mier2, mier1b
